Organism: Mus musculus
Source: Enrichr library MGI Mammalian Phenotype 2017
Set type: genes associated with a phenotype

Genes (37):
Pthlh, Gdf5, Fgf18, Hoxd13, Prrx1, Gli2, Evc, Rpl38, Flnb, Evx2, Ift172, Chkb, Sfrp2, Pappa2, Tgfb2, Col2a1, Hoxa11, Egr2, Shh, Pkdcc, Nipbl, Vkorc1, Wnt5a, Bpnt2, Tbx15,
Lnpk, Fbn1, Evc2, Pds5b, Fgf9, Foxc1, Ror2, Nabp2, Npr2, Phex, Postn, Ofd1

Gene list: MP:0004355 short radius
